ovulation from ovarian follicle (GO:0001542)
Mus musculus, miEAA, GO Annotations indirect mature

microRNAs (34):
mmu-miR-138-5p, mmu-miR-30a-5p, mmu-miR-223-3p, mmu-miR-297a-5p, mmu-miR-26a-5p, mmu-miR-129-5p, mmu-miR-200a-3p, mmu-miR-30d-5p, mmu-miR-195a-5p, mmu-miR-146b-5p, mmu-miR-7b-5p, mmu-miR-122-5p, mmu-miR-212-3p, mmu-miR-146a-5p, mmu-miR-384-5p, mmu-miR-29b-3p, mmu-miR-450b-5p, mmu-miR-802-5p, mmu-miR-182-5p, mmu-miR-344f-5p, mmu-miR-132-3p, mmu-miR-19b-3p, mmu-miR-204-5p, mmu-miR-30b-5p, mmu-miR-9-5p,
mmu-miR-298-5p, mmu-miR-34a-5p, mmu-miR-217-5p, mmu-miR-30e-5p, mmu-miR-301b-3p, mmu-miR-30c-5p, mmu-miR-199a-5p, mmu-miR-34a-3p, mmu-miR-22-3p
